# MNT (MAX network transcriptional repressor)

Organism: Homo sapiens
Source: ChEA3 tissue library, circulatory
Content: genes co-expressed with the factor in samples of this tissue

Co-expressed genes (300):
SAMD4B CRTC1 RIN3 SYVN1 SYNGAP1 BCORL1 BICRA CAMTA2 MRTFA NLGN2 SCAMP4 MAP2K7 BCL9L AHDC1 ULK1 TBC1D17 ZNF865 PHF12 BCL3 PLEKHH3 ZBTB4 DVL3 FHIP2B TMEM8B MGRN1
ZBTB7A TCF7L1 MED25 BAHCC1 NAA60 SPPL2B SDC3 ANKRD11 MIDN NCKAP5L RAI1 ZNF444 UNK SETD1B WIZ ZMIZ2 TMEM175 NUMBL MYPOP DLGAP4 EPS15L1 ZNF575 RP11-274B21.4 CTC-281F24.5 RABL2B
FKRP RP11-206L10.2 LENG8 PRR12 TNRC18 MEF2D KCND1 POM121C MAPK7 PLEKHG2 MAST3 MARK4 LTBP3 IQSEC2 RP11-5A19.5 KDM6B UNKL PHF1 ZNF580 RAB11B RP11-274B21.3 PI4KAP2 GPR173 CYB5R3 LRFN3
TESK1 TMEM256-PLSCR3 EPN1 D2HGDH CLIP3 NPRL3 BBS1 TMEM198B MED15 SYNGR1 MBD6 CSNK1D VAMP2 ATN1 PLCD3 FBRSL1 SKI TRPM4 TRERF1 CC2D1A ZFPM1 PNPLA2 SIX5 TUBG2 EEIG1
IKZF4 PIGZ UBALD1 TMEM127 ZFAND3 CUEDC1 PRKACA MOB3A CLDN15 ENTREP3 GSE1 FOXP4 PIP5K1C SCNN1D LCAT SUFU RFX1 KMT2B IDUA SCAF1 ANO8 CORO6 DNAJC30 ZNF219 RARA
RP11-514P8.6 HSD17B1 FOXJ2 NFIC ZMIZ1 NPIPB11 PRAF2 SLC25A42 PDK2 PLPPR2 MINK1 AC112497.1 C2CD2L RP11-274B21.2 TRIM62 MAP3K10 EVI5L MLXIP DTX2 WDTC1 MCOLN1 RP4-800G7.2 CCDC92 RP4-816N1.8 ACAP3
TMEM184B ZSWIM9 POM121 FAM3A BBS5 COL11A2 ADAMTS13 PCGF2 CCDC97 PLD3 EHD2 DLG4 DUSP8P5 FBXL8 SLC38A12 TNFSF12 ZNF592 ENGASE DMPK GATD1 ARSA SLC9A1 TNK2 SIDT2 SORBS3
CES2 TFE3 NTN5 GNB3 RNF208 RNF44 AGAP6 GLI4 VPS9D1 TSKU NCOR2 CACNB1 ASIC1 PACS1 OAF MAPK8IP3 CIC GLIS2 NRBP2 NACAD MZF1 RERE ADAMTS10 ZBTB12 SREBF1
SEPTIN9 SRC NUCB1 SUGP2 ZBTB45 ARID1A SLC45A1 PLXNA3 CCDC183 TMEM259 FAM234A ZER1 SPDYE15 PHF21A AC145212.2 ATP6V0C TMEM80 ZNF687 SP2 GGA1 G6PC3 KLHL26 MECP2 SLC26A11 TIMP2
KDELR1 INPP5J USP20 BCL9 RP4-669L17.8 CEACAM19 DTX2P1 PCED1B SLC25A23 CCDC9 ZNF579 ABTB1 TMEM94 ZNF628 ZDHHC8 ABHD8 ERBB2 RP11-182J1.14 MARK2 OCEL1 THAP8 SSH3 FAM167B CBARP CCR10
ABCA7 NATD1 RP11-599B13.6 MAN2B2 FAAP20 PANX2 CCDC120 TOM1L2 HSD17B1P1 MMP25 PROSER3 INCA1 GP1BA TRIM74 NRSN2 RHBDF2 LDOC1 REEP6 NCKIPSD GRINA SNAP29 SGSH UCN CTDNEP1 CNOT3
GAA MAP2K5 LHPP PRRT3 KCTD13 MADCAM1 SAXO4 SUMO2P17 MEF2B FAM193B MAST2 SUSD6 DUSP8 ZNF703 MMP24OS MOSPD3 CTSD TMEM143 MED29 GPR137 LMTK3 CEL LRCH4 MAPRE3 EPB41L1
